Organism: Homo sapiens
Source: Enrichr library Elsevier Pathway Collection
Set type: genes taking part in a curated pathway
Resource: http://www.transgene.ru/disease-pathways/

Genes (15):
- PTPRN (protein tyrosine phosphatase receptor type N)
- SLC2A2 (solute carrier family 2 member 2)
- SH2B1 (SH2B adaptor protein 1)
- LEP (leptin)
- PRLR (prolactin receptor)
- CAPN1 (calpain 1)
- INSR (insulin receptor)
- STAT5B (signal transducer and activator of transcription 5B)
- PIAS4 (protein inhibitor of activated STAT 4)
- JAK2 (Janus kinase 2)
- LEPR (leptin receptor)
- SH2B2 (SH2B adaptor protein 2)
- INS (insulin)
- GH1 (growth hormone 1)
- PRL (prolactin)

Gene set: PTPRN/STAT5 in Insulin Synthesis in beta-Cell (Rodent Model)
